Organism: Rattus norvegicus
Source: Gene Ontology annotations
Aspect: biological process
Evidence codes: IBA biological aspect of ancestor; IDA direct assay; IEA electronic annotation; IGI genetic interaction; ISO sequence orthology; ISS sequence or structural similarity; TAS traceable author statement

Genes annotated directly (23):
- Efna4 (ephrin A4): involved in, IEA; IBA
- Ntrk3 (neurotrophic receptor tyrosine kinase 3): involved in, IEA
- Epha1 (Eph receptor A1): involved in, IEA
- Nck1 (NCK adaptor protein 1): acts upstream of or within, ISO | involved in, IBA; IEA
- Efna3 (ephrin A3): involved in, TAS PMID:10954848; IEA; ISO
- Ephb2 (Eph receptor B2): acts upstream of or within, ISO | involved in, IBA; ISO
- Rasa1 (RAS p21 protein activator 1): involved in, ISO
- Epha5 (EPH receptor A5): involved in, IDA PMID:20824214; IBA; ISO
- Efna2 (ephrin A2): involved in, TAS PMID:10792438; IEA; IBA; ISO
- Ephb4 (EPH receptor B4): involved in, IBA; IEA; ISO
- Epha4 (Eph receptor A4): involved in, IGI with ComplexPortal:CPX-1134 PMID:24658113; ISS; IBA; IEA; 1 more
- Crk (CRK proto-oncogene, adaptor protein): involved in, ISS; IEA; ISO
- Epha3 (Eph receptor A3): involved in, ISS; IBA; ISO
- Efna5 (ephrin A5): involved in, IEA; ISS; IBA; ISO
- Epha7 (Eph receptor A7): involved in, ISS; IBA; IEA; ISO
- Efnb3 (ephrin B3): acts upstream of or within, ISO | involved in, TAS PMID:12963092; IBA
- Epha2 (Eph receptor A2): acts upstream of or within, ISO | involved in, IEA; ISO
- Ephb1 (Eph receptor B1): acts upstream of or within, ISO | involved in, ISS; IBA; IEA; ISO
- Ntrk1 (neurotrophic receptor tyrosine kinase 1): involved in, IEA
- Efna1 (ephrin A1): acts upstream of or within, ISO | involved in, IEA; ISS; IBA; ISO
- Efnb1 (ephrin B1): involved in, TAS PMID:12139920; IEA; IBA
- Chn1 (chimerin 1): involved in, ISS; IBA; ISO
- Nck2 (NCK adaptor protein 2): acts upstream of or within, ISO | involved in, IBA; IEA

Genes annotated directly: involved in, IBA (4):
- Anks1b (ankyrin repeat and sterile alpha motif domain containing 1B)
- Epha6 (Eph receptor A6)
- Epha10 (EPH receptor A10)
- Ephb6 (Eph receptor B6)

Genes annotated directly: involved in, IEA; ISO (5):
Abl1, Anks1a, Efnb2, Ephb3, Lyn

Genes annotated directly: acts upstream of or within, ISO (5):
- Diaph1 (diaphanous-related formin 1)
- Diaph2 (diaphanous-related formin 2)
- Git1 (GIT ArfGAP 1)
- Ss18 (SS18 subunit of BAF chromatin remodeling complex)
- Tiam1 (TIAM Rac1 associated GEF 1)

Genes annotated directly: involved in, ISS; ISO (6):
- Cdk5r1 (cyclin-dependent kinase 5 regulatory subunit 1)
- Epha8 (Eph receptor A8)
- Ngef (neuronal guanine nucleotide exchange factor)
- Ptk2 (protein tyrosine kinase 2)
- Ptpn11 (protein tyrosine phosphatase, non-receptor type 11)
- Sipa1l1 (signal-induced proliferation-associated 1 like 1)

GO term: ephrin receptor signaling pathway
The series of molecular signals initiated by ephrin binding to its receptor, and ending with the regulation of a downstream cellular process, e.g. transcription.
Identifier: GO:0048013
Synonyms: Eph receptor signaling pathway; Eph receptor signalling pathway
Parent terms: is a cell surface receptor protein tyrosine kinase signaling pathway
